MP_ABNORMAL_PANCREATIC_BETA_CELL_NUMBER
Mus musculus, MSigDB 2026.2.Mm, Mammalian Phenotype Ontology

anomaly in the number of the cells of the pancreas that secrete insulin

Exact source: MP:0020578

Members (53):
- Cadm1 (cell adhesion molecule 1)
- Mnx1 (motor neuron and pancreas homeobox 1)
- Insl5 (insulin-like 5)
- Pax6 (paired box 6)
- Hnf1a (HNF1 homeobox A)
- Hprt1 (hypoxanthine phosphoribosyltransferase 1)
- Pgr (progesterone receptor)
- Agpat2 (1-acylglycerol-3-phosphate O-acyltransferase 2)
- Pdx1 (pancreatic and duodenal homeobox 1)
- Cacna1d (calcium channel, voltage-dependent, L type, alpha 1D subunit)
- Atxn2 (ataxin 2)
- Manf (mesencephalic astrocyte-derived neurotrophic factor)
- Fgf10 (fibroblast growth factor 10)
- Men1 (multiple endocrine neoplasia 1)
- Zfp800 (zinc finger protein 800)
- Glis3 (GLIS family zinc finger 3)
- Cyb5r4 (cytochrome b5 reductase 4)
- Adipor2 (adiponectin receptor 2)
- Osmr (oncostatin M receptor)
- Arx (aristaless related homeobox)
- Wfs1 (wolframin ER transmembrane glycoprotein)
- Neurog3 (neurogenin 3)
- Brd2 (bromodomain containing 2)
- Nkx2-2 (NK2 homeobox 2)
- Lepr (leptin receptor)
- Rasgrf1 (RAS protein-specific guanine nucleotide-releasing factor 1)
- Cdk4 (cyclin dependent kinase 4)
- Mir375 (microRNA 375)
- Col5a3 (collagen, type V, alpha 3)
- Fstl3 (follistatin-like 3)
- Onecut1 (one cut domain, family member 1)
- Eif2ak3 (eukaryotic translation initiation factor 2 alpha kinase 3)
- Pik3ca (phosphatidylinositol-4,5-bisphosphate 3-kinase catalytic subunit alpha)
- Insm1 (insulinoma-associated 1)
- Irs2 (insulin receptor substrate 2)
- Ins1 (insulin I)
- Akt2 (Akt serine/threonine kinase 2)
- Sstr5 (somatostatin receptor 5)
- Pax4 (paired box 4)
- Sec23b (SEC23 homolog B, COPII coat complex component)
- Aqp7 (aquaporin 7)
- Sec61a1 (SEC61 translocon subunit alpha 1)
- Lep (leptin)
- Prf1 (perforin 1 (pore forming protein))
- Dach1 (dachshund family transcription factor 1)
- Nkx6-1 (NK6 homeobox 1)
- Ildr2 (immunoglobulin-like domain containing receptor 2)
- Pcsk2 (proprotein convertase subtilisin/kexin type 2)
- Dnajc3 (DnaJ heat shock protein family (Hsp40) member C3)
- Kcnh6 (potassium voltage-gated channel, subfamily H (eag-related), member 6)
- Neurod1 (neurogenic differentiation 1)
- Sidt2 (SID1 transmembrane family, member 2)
- Ins2 (insulin II)
